Organism: Mus musculus
Source: MSigDB 2026.2.Mm, Mammalian Phenotype Ontology

Members (79):
- Abcc9 (ATP-binding cassette, sub-family C member 9)
- Acvrl1 (activin A receptor, type II-like 1)
- Ada (adenosine deaminase)
- Adam19 (ADAM metallopeptidase domain 19)
- Adora2a (adenosine A2a receptor)
- Agt (angiotensinogen)
- Agtr2 (angiotensin II receptor, type 2)
- Ahr (aryl-hydrocarbon receptor)
- Ankrd17 (ankyrin repeat domain 17)
- Bach1 (BTB and CNC homology 1, basic leucine zipper transcription factor 1)
- Bmal1 (basic helix-loop-helix ARNT like 1)
- Bmp4 (bone morphogenetic protein 4)
- Cacnb3 (calcium channel, voltage-dependent, beta 3 subunit)
- Calcrl (calcitonin receptor-like)
- Ccm2 (cerebral cavernous malformation 2)
- Col3a1 (collagen, type III, alpha 1)
- Crk (Crk proto-oncogene, adaptor protein)
- Cxcl12 (C-X-C motif chemokine ligand 12)
- Cxcr4 (C-X-C motif chemokine receptor 4)
- Des (desmin)
- Dll4 (delta like canonical Notch ligand 4)
- Efemp2 (epidermal growth factor-containing fibulin-like extracellular matrix protein 2)
- Eln (elastin)
- Eng (endoglin)
- Enpp1 (ectonucleotide pyrophosphatase/phosphodiesterase 1)
- Esr2 (estrogen receptor 2 (beta))
- Fbn1 (fibrillin 1)
- Fn1 (fibronectin 1)
- Foxm1 (forkhead box M1)
- Gpr4 (G protein-coupled receptor 4)
- Gt(ROSA)26Sor (gene trap ROSA 26, Philippe Soriano)
- Gulo (gulonolactone (L-) oxidase)
- Hhex (hematopoietically expressed homeobox)
- Idua (iduronidase, alpha-L)
- Itga7 (integrin alpha 7)
- Klf2 (Kruppel-like transcription factor 2 (lung))
- Lmna (lamin A)
- Lox (lysyl oxidase)
- Lpar4 (lysophosphatidic acid receptor 4)
- Ltbp1 (latent transforming growth factor beta binding protein 1)
- Map3k7 (mitogen-activated protein kinase kinase kinase 7)
- Mapk7 (mitogen-activated protein kinase 7)
- Mgp (matrix Gla protein)
- Mir145a (microRNA 145a)
- Mrtfb (myocardin related transcription factor B)
- Myocd (myocardin)
- Notch3 (notch 3)
- Nppa (natriuretic peptide type A)
- Nrp1 (neuropilin 1)
- Ntf3 (neurotrophin 3)
- Parva (parvin, alpha)
- Pdc (phosducin)
- Pdgfb (platelet derived growth factor subunit B)
- Pgr (progesterone receptor)
- Plekha1 (pleckstrin homology domain containing A1)
- Plod1 (procollagen-lysine, 2-oxoglutarate 5-dioxygenase 1)
- Plxnd1 (plexin D1)
- Prkcd (protein kinase C, delta)
- Pros1 (protein S (alpha))
- Ptprj (protein tyrosine phosphatase receptor type J)
- Ramp2 (receptor (calcitonin) activity modifying protein 2)
- Rapgef1 (Rap guanine nucleotide exchange factor (GEF) 1)
- Ren1 (renin 1 structural)
- Rock1 (Rho-associated coiled-coil containing protein kinase 1)
- S1pr1 (sphingosine-1-phosphate receptor 1)
- Serpind1 (serine (or cysteine) peptidase inhibitor, clade D, member 1)
- Sgcb (sarcoglycan, beta (dystrophin-associated glycoprotein))
- Sgpl1 (sphingosine phosphate lyase 1)
- Shc1 (src homology 2 domain-containing transforming protein C1)
- Shh (sonic hedgehog signaling molecule)
- Smad5 (SMAD family member 5)
- Stk11 (serine/threonine kinase 11)
- Tbx1 (T-box 1)
- Tgfbr1 (transforming growth factor, beta receptor I)
- Thbs1 (thrombospondin 1)
- Thsd4 (thrombospondin, type I, domain containing 4)
- Tmsb4x (thymosin, beta 4, X chromosome)
- Vav2 (vav guanine nucleotide exchange factor 2)
- Zfand5 (zinc finger, AN1-type domain 5)

Gene list: MP_ABNORMAL_VASCULAR_SMOOTH_MUSCLE_MORPHOLOGY
any structural anomaly of the nonstriated, involuntary muscle tissue of the blood vessels
Exact source: MP:0005592
